Organism: Homo sapiens
Source: Gene Ontology annotations
Aspect: biological process
Evidence codes: IDA direct assay; IEA electronic annotation; IMP mutant phenotype; ISS sequence or structural similarity

Genes annotated directly (3):
- RAB11FIP2 (RAB11 family interacting protein 2): involved in, IDA PMID:30883606
- TICAM2 (TIR domain containing adaptor molecule 2): involved in, IDA PMID:19412184; IMP PMID:22685567
- PRKCE (protein kinase C epsilon): involved in, ISS; IEA

GO term: TRAM-dependent toll-like receptor 4 signaling pathway
The series of molecular signals initiated by a ligand binding to a toll-like receptor 4 where the TRAM adaptor mediates transduction of the signal. Toll-like 4 receptors are pattern recognition receptors that bind bacterial lipopolysaccharide (LPS) to initiate an innate immune response.
Identifier: GO:0035669
Synonyms: TRAM-dependent TLR4 signaling pathway; TRAM-dependent toll-like receptor 4 signalling pathway
Parent terms: is a toll-like receptor 4 signaling pathway; is a TRAM-dependent toll-like receptor signaling pathway
